Organism: Homo sapiens
Source: Harmonizome dataset GeneRIF Biological Term Annotations
Set type: biological term
Association: gene-biological term associations from literature-supported statements describing functions of genes
Measurement: association by literature curation

Genes (52):
ACTA2, ACVR2B, APP, AR, BMP2, BMP7, BMPR1A, BMPR1B, BMPR2, CCNG2, COL2A1, CTCF, CTTN, DOK1, EDN1, EGR1, FOXO3, GSK3B, HNF4A, INHBA, LTA, MAP2K1, MTOR, MYC, NODAL,
PDLIM7, PIAS4, PPARG, PRKG1, RGS3, SKI, SMAD1, SMAD2, SMAD3, SMAD4, SMAD5, SMAD7, SMAD9, SMURF1, SNAI1, SUV39H1, TGFB1, TGFBR1, TGFBR2, TGFBR3, TNF, TP53, TRIM33, TTK, UCHL5,
VEGFA, ZFYVE9

Gene set: smads
